Organism: Caenorhabditis elegans
Source: Gene Ontology annotations
Aspect: biological process
Evidence codes: IBA biological aspect of ancestor

Genes annotated directly (1):
- dnsn-1 (Downstream Neighbor of SoN homolog): involved in, IBA

Further genes annotated to more specific terms (12):
- psf-1
- rad-51 (DNA repair protein RAD51 homolog)
- pola-1 (DNA polymerase)
- mcm-2
- mcm-4
- lig-1 (DNA ligase 1)
- mcm-7
- mcm-5
- cdt-1 (CDT1 Geminin-binding domain-containing protein)
- mcm-6
- evl-18 (Cell division control protein 45 homolog)
- mcm-3

GO term: nuclear DNA replication
The DNA-dependent DNA replication that occurs in the nucleus of eukaryotic organisms as part of the cell cycle.
Identifier: GO:0033260
Synonyms: DNA replication involved in S phase; DNA replication involved in S-phase; nuclear cell cycle DNA replication
Parent terms: is a cell cycle DNA replication
Child terms with annotated genes: premeiotic DNA replication (6); DNA replication preinitiation complex assembly (2); nuclear cell cycle DNA replication initiation (4); DNA strand elongation involved in nuclear cell cycle DNA replication (1); mitotic DNA replication (9)
